# congenital bile acid synthesis defect 1

Organism: Xenopus laevis
Source: Alliance of Genome Resources disease annotations
Evidence codes: IEA electronic annotation

A congenital bile acid synthesis defect characterized by progressive cholestatic liver disease, giant cell hepatitis, malabsorption of fat and fat-soluble vitamins, increased serum bilirubin and decreased serum cholesterol that has material basis in homozygous or compound heterozygous mutation in the HSD3B7 gene on chromosome 16p.

Associated genes (2):
- hsd3b7.L (hydroxy-delta-5-steroid dehydrogenase, 3 beta- and steroid delta-isomerase 7 L homeolog): implicated via orthology, IEA based on HSD3B7 (Hsa)
- hsd3b7.S (hydroxy-delta-5-steroid dehydrogenase, 3 beta- and steroid delta-isomerase 7 S homeolog): implicated via orthology, IEA based on HSD3B7 (Hsa)

Identifier: DOID:0111071
Synonyms: 3-beta-hydroxy-delta-5-C27-steroid oxidoreductase deficiency; CBAS1; Congenital Bile Acid Synthesis Defect Type 1 (CBAS1); deficiency of 3-beta-hydroxy-delta-5-C27-steroid oxidoreductase; HSD3B7-RELATED CONDITION
Parent terms: is a congenital bile acid synthesis defect
